damaged dna binding
Homo sapiens, Harmonizome dataset GO Molecular Function Annotations 2015

Interacting selectively and non-covalently with damaged DNA. (Gene Ontology, GO_0003684)

Link: http://amigo.geneontology.org/amigo/term/GO:0003684
Set type: molecular function

Genes (56):
- OGG1 (8-oxoguanine DNA glycosylase)
- TP53BP1 (tumor protein p53 binding protein 1)
- POLQ (DNA polymerase theta)
- XPC (XPC complex subunit, DNA damage recognition and repair factor)
- RPA2 (replication protein A2)
- RPS3 (ribosomal protein S3)
- NEIL1 (nei like DNA glycosylase 1)
- TP63 (tumor protein p63)
- POLH (DNA polymerase eta)
- FEN1 (flap structure-specific endonuclease 1)
- HMGB2 (high mobility group box 2)
- RPA1 (replication protein A1)
- MSH4 (mutS homolog 4)
- GTF2H3 (general transcription factor IIH subunit 3)
- APTX (aprataxin)
- RAD18 (RAD18 E3 ubiquitin protein ligase)
- RUVBL2 (RuvB like AAA ATPase 2)
- ERCC4 (ERCC excision repair 4, endonuclease catalytic subunit)
- POLK (DNA polymerase kappa)
- ERCC1 (ERCC excision repair 1, endonuclease non-catalytic subunit)
- NEIL3 (nei like DNA glycosylase 3)
- REV1 (REV1 DNA directed polymerase)
- TP73 (tumor protein p73)
- PNKP (polynucleotide kinase 3'-phosphatase)
- NEIL2 (nei like DNA glycosylase 2)
- XRCC1 (X-ray repair cross complementing 1)
- TDG (thymine DNA glycosylase)
- MSH6 (mutS homolog 6)
- POLI (DNA polymerase iota)
- HMGB1 (high mobility group box 1)
- DDB2 (damage specific DNA binding protein 2)
- MSH3 (mutS homolog 3)
- CRY2 (cryptochrome circadian regulator 2)
- CUL4B (cullin 4B)
- MSH2 (mutS homolog 2)
- FANCG (FA complementation group G)
- MSH5 (mutS homolog 5)
- RPA3 (replication protein A3)
- XPA (XPA, DNA damage recognition and repair factor)
- RAD1 (RAD1 checkpoint DNA exonuclease)
- RAD23A (RAD23 nucleotide excision repair protein A)
- NBN (nibrin)
- XRCC6 (X-ray repair cross complementing 6)
- POLB (DNA polymerase beta)
- RBBP8 (RB binding protein 8, endonuclease)
- MGMT (O-6-methylguanine-DNA methyltransferase)
- MPG (N-methylpurine DNA glycosylase)
- RAD23B (RAD23 nucleotide excision repair protein B)
- TP53 (tumor protein p53)
- XRCC5 (X-ray repair cross complementing 5)
- RAD51 (RAD51 recombinase)
- DDB1 (damage specific DNA binding protein 1)
- H2AX (H2A.X variant histone)
- APEX1 (apurinic/apyrimidinic endodeoxyribonuclease 1)
- ERCC3 (ERCC excision repair 3, TFIIH core complex helicase subunit)
- BRCA1 (BRCA1 DNA repair associated)
